Organism: Homo sapiens
Source: Gene Ontology annotations
Aspect: cellular component
Evidence codes: IBA biological aspect of ancestor; IDA direct assay; IEA electronic annotation; IEP expression pattern

Genes annotated directly (3):
- HTT (huntingtin): is active in, IDA (part of cerebral cortex) PMID:7748555; IEP (part of cerebral cortex) PMID:7748555
- ANKS1B (ankyrin repeat and sterile alpha motif domain containing 1B): is active in, IBA
- C9orf72 (C9orf72-SMCR8 complex subunit): is active in, IDA PMID:30075745; IEP PMID:30075745; IBA

Genes annotated directly: is active in, IEA (23):
- GDI1 (GDP dissociation inhibitor 1)
- BAIAP2 (BAR/IMD domain containing adaptor protein 2)
- USP14 (ubiquitin specific peptidase 14)
- SENP7 (SUMO specific peptidase 7)
- PRKCB (protein kinase C beta)
- FUS (FUS DNA/RNA binding protein)
- CALM1 (calmodulin 1)
- FBXO45 (F-box protein 45)
- ARL6IP5 (ARF like GTPase 6 interacting protein 5)
- SYT1 (synaptotagmin 1)
- UBE2I (ubiquitin conjugating enzyme E2 I)
- LRRK2 (leucine rich repeat kinase 2)
- SENP5 (SUMO specific peptidase 5)
- PIAS1 (protein inhibitor of activated STAT 1)
- SH3GL2 (SH3 domain containing GRB2 like 2, endophilin A1)
- SUMO3 (small ubiquitin like modifier 3)
- CALM2 (calmodulin 2)
- CALB1 (calbindin 1)
- PNKD (PNKD metallo-beta-lactamase domain containing)
- PRKCG (protein kinase C gamma)
- CALM3 (calmodulin 3)
- SENP1 (SUMO specific peptidase 1)
- PIAS3 (protein inhibitor of activated STAT 3)

GO term: presynaptic cytosol
The region of the cytosol consisting of all cytosol that is part of the presynapse.
Identifier: GO:0099523
Parent terms: is a cytosol; part of presynapse
